Organism: Homo sapiens
Source: Enrichr library Rummagene kinases
Set type: gene sets mined from supplementary tables of open-access papers
Resource: https://rummagene.com/

Genes (86):
ACTR2, ATM, ATR, BCKDK, C8orf44-SGK3, CAMK2A, CAMK2B, CAMK4, CDK1, CDK2, CDK3, CDK4, CDK5, CDK6, CDK7, CILK1, CLK1, CLK2, CLK3, CLK4, CSNK1G1, DAPK1, DAPK3, EGFR, EIF2AK2,
GRK1, GRK2, GRK3, GRK4, GRK5, GRK6, HIPK1, HIPK2, IGF1R, KDR, MAK, MAP2K1, MAP2K2, MAP2K3, MAP2K4, MAP2K5, MAP2K6, MAP4K4, MAPK1, MAPK10, MAPK11, MAPK12, MAPK13, MAPK14, MAPK3,
MAPK7, MAPK8, MAPK9, MINK1, MOK, NEK1, NEK2, NEK3, NEK4, NLK, PAK1, PAK2, PAK3, PAK4, PKD1, PRKAA1, PRKAA2, PRKCA, PRKCB, PRKCG, PRKDC, ROCK1, ROCK2, RPS6KA2, RPS6KA3,
SGK1, SGK3, SLK, STK10, STK11, STK26, STK3, TLK1, TLK2, TTK, YES1

Gene set: PMC7605441-41388 2020 1470 MOESM3 ESM.xlsx-Phosphosites-NetworKIN BestKinase HS MAP3K14
Study: PMC7605441
